GO term: positive regulation of cilium-dependent cell motility
Species: Pseudomonas aeruginosa PAO1
Database: Gene Ontology annotations
Description: Any process that activates or increases the frequency, rate or extent of cilium-dependent cell motility.
Identifier: GO:2000155
Parent terms: is a regulation of cilium-dependent cell motility; is a positive regulation of cell motility
Regulates: positively regulates cilium-dependent cell motility
Aspect: biological process
Evidence codes: IMP mutant phenotype

Genes annotated directly (2):
- fleQ (transcriptional regulator FleQ): involved in, IMP PMID:12218010
- fleR (two-component response regulator): involved in, IMP PMID:7591148
